Pathway: BIOCARTA_TRKA_PATHWAY
Species: Homo sapiens
Database: MSigDB C2, Enrichment Map gene sets

Genes (12):
PRKCB PIK3R1 NTRK1 HRAS SOS1 DPM2 PIK3CA NGF PRKCA SHC1 GRB2 PLCG1
